Mesangioproliferative glomerulonephritis
Homo sapiens, DisGeNET, all sources

UMLS: C1737225
Class: Disease or Syndrome

Score below 0.1, mostly text-mined (21):
- AGT (angiotensinogen)
- ALB (albumin)
- CCR7 (C-C motif chemokine receptor 7)
- CCN2 (cellular communication network factor 2)
- ACE (angiotensin I converting enzyme)
- FN1 (fibronectin 1)
- MYOC (myocilin)
- CCN3 (cellular communication network factor 3)
- PDGFB (platelet derived growth factor subunit B)
- PDGFRB (platelet derived growth factor receptor beta)
- PTGS1 (prostaglandin-endoperoxide synthase 1)
- SOX4 (SRY-box transcription factor 4)
- THY1 (Thy-1 cell surface antigen)
- TRAF6 (TNF receptor associated factor 6)
- NPHS2 (NPHS2 stomatin family member, podocin)
- FBXO28 (F-box protein 28)
- CD2AP (CD2 associated protein)
- RGCC (regulator of cell cycle)
- PDGFC (platelet derived growth factor C)
- IGAN1 (IgA nephropathy)
- PDGFD (platelet derived growth factor D)
